# PD228871

Organism: Homo sapiens
Source: Probes & Drugs

Targets (6):
- ALDH1A1 (aldehyde dehydrogenase 1 family member A1): biochemical pActivity 4.6
- CYP2C19 (cytochrome P450 family 2 subfamily C member 19): biochemical pActivity 5.0
- CYP2C9 (cytochrome P450 family 2 subfamily C member 9): biochemical pActivity 4.9
- CYP3A4 (cytochrome P450 family 3 subfamily A member 4): biochemical pActivity 5.45
- FTL (ferritin light chain): biochemical pActivity 4.4
- RORC (RAR related orphan receptor C): biochemical pActivity 4.45
